GO0003198 epithelial to mesenchymal transition involved in endocardial cushion formation
Homo sapiens, miEAA, miRWalk GO mature

microRNAs (30):
- hsa-let-7b-5p
- hsa-miR-1-3p
- hsa-miR-10b-5p
- hsa-miR-124-3p
- hsa-miR-129-5p
- hsa-miR-138-5p
- hsa-miR-144-3p
- hsa-miR-148b-3p
- hsa-miR-155-5p
- hsa-miR-181a-5p
- hsa-miR-182-5p
- hsa-miR-18a-5p
- hsa-miR-203a-3p
- hsa-miR-204-5p
- hsa-miR-23b-3p
- hsa-miR-24-3p
- hsa-miR-27b-3p
- hsa-miR-30a-5p
- hsa-miR-30b-5p
- hsa-miR-326
- hsa-miR-335-5p
- hsa-miR-34a-5p
- hsa-miR-34b-3p
- hsa-miR-34c-5p
- hsa-miR-375-3p
- hsa-miR-449a
- hsa-miR-545-3p
- hsa-miR-630
- hsa-miR-9-5p
- hsa-miR-93-3p
